Organism: Homo sapiens
Source: DISEASES (Jensen lab), knowledge channel; confidence from 1 to 5

Genes annotated directly: confidence 5, MedlinePlus (5):
- CDKN1C (cyclin dependent kinase inhibitor 1C)
- H19 (H19 imprinted maternally expressed transcript)
- HMGA2 (high mobility group AT-hook 2)
- IGF2 (insulin like growth factor 2)
- PLAG1 (PLAG1 zinc finger)

Term: Silver-Russell syndrome
A physical disorder that is characterized by severe intrauterine growth retardation, poor postnatal growth, craniofacial features such as a triangular shaped face and a broad forehead, body asymmetry, and a variety of minor malformations.
Identifier: DOID:14681
Synonyms: RSS; Silver Russell dwarfism; SRS
Parent terms: is a chromosomal disease; is a physical disorder; is a syndrome; is a Multiple Abnormalities; is a Dwarfism; is a Craniofacial Abnormalities
